Organism: Xenopus laevis
Source: Alliance of Genome Resources disease annotations
Evidence codes: IEA electronic annotation

Associated genes (6):
- tf.L (transferrin L homeolog): implicated via orthology, IEA based on TF (Hsa)
- cnp.S (2',3'-cyclic nucleotide 3' phosphodiesterase S homeolog): marker via orthology, IEA based on CNP (Hsa)
- slc11a2.S (solute carrier family 11 member 2 S homeolog): marker via orthology, IEA based on SLC11A2 (Hsa)
- cnp.L (2',3'-cyclic nucleotide 3' phosphodiesterase L homeolog): marker via orthology, IEA based on CNP (Hsa)
- tf.S (transferrin S homeolog): implicated via orthology, IEA based on TF (Hsa)
- slc11a2.L (solute carrier family 11 member 2 L homeolog): marker via orthology, IEA based on SLC11A2 (Hsa)

Disease: restless legs syndrome
A central nervous system disease characterized by throbbing, pulling creeping or other unpleasant sensations in the legs and the irresistible urge to move them.
Identifier: DOID:0050425
Synonyms: Ekbom syndrome; hereditary acromelalgia; PERIODIC LIMB MOVEMENTS IN SLEEP; Restless Legs; Restless Leg Syndrome; WED
Parent terms: is a syndrome; is a Intrinsic Sleep Disorders; is a Parasomnias
